Organism: Homo sapiens
Source: Harmonizome dataset GAD Gene-Disease Associations
Set type: disease
Association: gene-disease associations curated from genetic association studies
Measurement: genetic association by data aggregation from genome-wide association and other genetic association studies

Genes (10):
- CNTNAP2 (contactin associated protein 2)
- CPEB3 (cytoplasmic polyadenylation element binding protein 3)
- DGKI (diacylglycerol kinase iota)
- DNAH6 (dynein axonemal heavy chain 6)
- ITGA11 (integrin subunit alpha 11)
- LPCAT2 (lysophosphatidylcholine acyltransferase 2)
- MAP7 (microtubule associated protein 7)
- NPAS3 (neuronal PAS domain protein 3)
- SPAG16 (sperm associated antigen 16)
- TCF4 (transcription factor 4)

Gene list: survival
Time of survival is an information entity which is about the length of time a material entity has survived after some adverse event, such as infection from a disease. (Experimental Factor Ontology, EFO_0000714)
